GO term: U5 snRNP
Species: Drosophila melanogaster
Database: Gene Ontology annotations
Description: A ribonucleoprotein complex that contains small nuclear RNA U5, a heptameric ring of Sm proteins, as well as several proteins that are unique to the U5 snRNP, most of which remain associated with the U5 snRNA both while the U5 snRNP is free or assembled into a series of spliceosomal complexes.
Identifier: GO:0005682
Synonyms: snRNP U5
Parent terms: is a spliceosomal snRNP complex
Aspect: cellular component
Evidence codes: IBA biological aspect of ancestor; IEA electronic annotation; ISS sequence or structural similarity

Genes annotated directly (14):
- CG12320 (uncharacterized protein): part of, ISS; IBA
- CG3436 (uncharacterized protein): part of, IEA
- CG4849 (uncharacterized protein): part of, ISS PMID:10908584
- Dim1 (Dim1): part of, IBA; IEA
- holn1 (hole-in-one): part of, IEA; ISS; IBA
- obe (obelus): part of, ISS PMID:10908584
- Prp8 (pre-mRNA processing factor 8): part of, IBA; ISS PMID:10908584
- snRNA:U5:14B (small nuclear RNA U5 at 14B): part of, IEA; ISS PMID:10908584
- snRNA:U5:23D (small nuclear RNA U5 at 23D): part of, IEA; ISS PMID:10908584
- snRNA:U5:34A (small nuclear RNA U5 at 34A): part of, IEA; ISS PMID:10908584
- snRNA:U5:35D (small nuclear RNA U5 at 35D): part of, IEA; ISS PMID:10908584
- snRNA:U5:38ABa (small nuclear RNA U5 at 38AB a): part of, IEA; ISS PMID:10908584
- snRNA:U5:38ABb (small nuclear RNA U5 at 38AB b): part of, IEA; ISS PMID:10908584
- snRNA:U5:63BC (small nuclear RNA U5 at 63BC): part of, IEA; ISS PMID:10908584

Genes annotated directly: part of, IBA (8):
- CG6674 (uncharacterized protein)
- Prp18 (Prp18)
- SmB (Small ribonucleoprotein particle protein SmB)
- SmD1 (Small ribonucleoprotein particle protein SmD1)
- SmD2 (Small ribonucleoprotein particle protein SmD2)
- SmD3 (Small ribonucleoprotein particle protein SmD3)
- SmE (Small ribonucleoprotein particle protein SmE)
- SNRPG (Small nuclear ribonucleoprotein G)
